Organism: Saccharomyces cerevisiae S288C
Source: Alliance of Genome Resources disease annotations
Evidence codes: IEA electronic annotation

Associated genes (1):
- POL1 (DNA-directed DNA polymerase alpha catalytic subunit POL1): implicated via orthology, IEA based on POLA1 (Hsa)

Disease: Van Esch-O'Driscoll syndrome
A syndromic X-linked intellectual disability characterized by variable degrees of intellectual disability, moderate to severe short stature, microcephaly, hypogonadism, and variable congenital malformations that has material basis in hemizygous mutation in the POLA1 gene on chromosome Xp22.1-p21.3.
Identifier: DOID:0111840
Synonyms: MENTAL RETARDATION, X-LINKED, SYNDROMIC, VAN ESCH-O'DRISCOLL TYPE; MRXSVEOD; VEODS; X-LINKED INTELLECTUAL DISABILITY, VAN ESCH TYPE
Parent terms: is a syndromic X-linked intellectual disability; is a X-linked recessive disease
